# RNA polymerase I core promoter sequence-specific DNA binding

Organism: Rattus norvegicus
Source: Gene Ontology annotations
Aspect: molecular function
Evidence codes: IBA biological aspect of ancestor; IEA electronic annotation; ISO sequence orthology; ISS sequence or structural similarity

Binding to a regulatory region composed of the transcription start site and binding sites for transcription factors of the RNA polymerase I transcription machinery. This site is often referred to as the CORE element. In mammalian cells, the CORE element functions in conjunction with the Upstream Control Element (UCE), while in fungi, protozoa, and plants, the CORE element functions without a UCE.

Genes annotated directly (9):
- Baz2a (bromodomain adjacent to zinc finger domain, 2A): contributes to, ISO
- Rrn3 (RNA polymerase I transcription factor RRN3): enables, ISO
- Smarca4 (SWI/SNF related BAF chromatin remodeling complex subunit ATPase 4): contributes to, ISO
- Smarcb1 (SWI/SNF related BAF chromatin remodeling complex subunit B1): contributes to, ISO
- Taf1b (TATA-box binding protein associated factor, RNA polymerase I subunit B): enables, IEA; ISS; IBA; ISO
- Taf1c (TATA-box binding protein associated factor, RNA polymerase 1 subunit C): enables, IBA; IEA; ISO
- Tbp (TATA box binding protein): enables, ISO
- Ubtf (upstream binding transcription factor): enables, IBA; IEA; ISO
- Ubtfl2 (upstream binding transcription factor like 2): enables, IBA

Identifier: GO:0001164
Synonyms: RNA polymerase I CORE element sequence-specific DNA binding
Parent terms: is a core promoter sequence-specific DNA binding; is a RNA polymerase I transcription regulatory region sequence-specific DNA binding
